Hematopoietic stem cell, Blood
Mus musculus, CellMarker 2.0

Cell Ontology: CL:0000037
Papers: Abcg2 expression marks tissue-specific stem cells in multiple organs in a mouse progeny tracking model. Stem cells (Dayton, Ohio) 2011 (PMID 22134889) | The CD11a and Endothelial Protein C Receptor Marker Combination Simplifies and Improves the Purification of Mouse Hematopoietic Stem Cells. Stem cells translational medicine 2018 (PMID 29543389) | CD49f high Defines a Distinct Skin Mesenchymal Stem Cell Population Capable of Hair Follicle Epithelial Cell Maintenance. The Journal of investigative dermatology 2019 (PMID 31494092) | Neogenin-1 distinguishes between myeloid-biased and balanced Hoxb5+ mouse long-term hematopoietic stem cells. Proceedings of the National Academy of Sciences of the United States of America 2019 (PMID 31754028) | A road map from single-cell transcriptome to patient classification for the immune response to trauma. JCI insight 2020 (PMID 33320841) | Vascular adhesion protein-3 defines a unique subpopulation of human hematopoietic stem cell and regulates their proliferation. Cellular and molecular life sciences : CMLS 2021 (PMID 34719737) | Single-cell transcriptional diversity is a hallmark of developmental potential. Science (New York, N.Y.) 2020 (PMID 31974247)
Tissue: Blood
Condition: normal

Marker genes (20):
- Ly6a (lymphocyte antigen 6 family member A): experiment (PMID 31754028)
- Prom1 (prominin 1): experiment (PMID 34719737)
- Gpcr5: experiment (PMID 31754028)
- Vwf (Von Willebrand factor): experiment (PMID 31754028)
- Robo4 (roundabout guidance receptor 4): experiment (PMID 31754028)
- Tpx2 (TPX2, microtubule-associated): experiment (PMID 34719737)
- Cd33 (CD33 molecule): experiment (PMID 34719737)
- Thy1 (thymus cell antigen 1, theta): reported as CD90; experiment (PMID 34719737)
- Cd48 (CD48 antigen): experiment (PMID 29543389)
- Ptprc (protein tyrosine phosphatase receptor type C): experiment (PMID 34719737)
- Hoxb5 (homeobox B5): experiment (PMID 31974247)
- Itgal (integrin alpha L): experiment (PMID 29543389)
- Abcg2 (ATP binding cassette subfamily G member 2 (Junior blood group)): experiment (PMID 22134889)
- Cd34 (CD34 antigen): experiment (PMID 33320841)
- Slamf1 (signaling lymphocytic activation molecule family member 1): reported as CD150; experiment (PMID 29543389, 31754028)
- Cdca8 (cell division cycle associated 8): experiment (PMID 34719737)
- Itga6 (integrin alpha 6): experiment (PMID 31494092, 34719737)
- Tek (TEK receptor tyrosine kinase): experiment (PMID 31754028)
- Procr (protein C receptor, endothelial): experiment (PMID 29543389)
- Kit (Kit proto-oncogene receptor tyrosine kinase): experiment (PMID 33320841)
